Structure: pancreatic system
Species: Danio rerio
Database: Alliance of Genome Resources curated wild-type expression
Description: System responsible for the production and movement of pancreatic hormones and enzymes.
Identifier: ZFA:0001371
Parent terms: is a anatomical system; part of digestive system; part of endocrine system
Child terms with annotated genes: pancreas (426); pancreas primordium (87); pancreatic duct (12); pancreatic bud (152); pancreatic B cell (16); pancreatic A cell (8)
Aspect: zebrafish anatomy
Further genes annotated only to more specific terms: 493

Genes expressed here (19):
- pdx1 (pancreatic and duodenal homeobox 1): (Pharyngula:Prim-5, RNA in situ) PMID:16099813; (Pharyngula:Prim-25, RNA in situ) PMID:16099813; 1 more
- meis3 (myeloid ecotropic viral integration site 3): (Hatching:Long-pec, RNA in situ) PMID:23518338
- unc119a2 (unc-119 lipid binding chaperone a2): (Adult, RT-PCR) PMID:31417608
- gcga (glucagon a): (Segmentation:26+ somites, RNA in situ) PMID:16099813; (Pharyngula:Prim-5, RNA in situ) PMID:16099813
- nr1d4b (nuclear receptor subfamily 1, group D, member 4b): (Adult, RT-PCR) PMID:31417608
- fgf24 (fibroblast growth factor 24): (Hatching:Long-pec, RNA in situ) PMID:23518338
- cdkn1a (cyclin dependent kinase inhibitor 1A): (Adult, RT-PCR) PMID:31417608
- cenpx (centromere protein X): (Adult, RT-PCR) PMID:31417608
- ins (preproinsulin): (Pharyngula:Prim-5, RNA in situ) PMID:16099813; (Segmentation:26+ somites, RNA in situ) PMID:16099813; 3 more
- glula (glutamate-ammonia ligase (glutamine synthase) a): (Adult, RT-PCR) PMID:31417608
- isl1a (ISL LIM homeobox 1a): (Hatching:Long-pec, RNA in situ) PMID:23518338
- hmox1a (heme oxygenase 1a): (Adult, RT-PCR) PMID:31417608
- fgf10a (fibroblast growth factor 10a): (Hatching:Long-pec, RNA in situ) PMID:23518338
- sst2 (somatostatin 2): (Pharyngula:Prim-5, RNA in situ) PMID:16099813; (Segmentation:14-19 somites, RNA in situ) PMID:16099813; 1 more
- cry3b (cryptochrome circadian regulator 3b): (Adult, RT-PCR) PMID:31417608
- foxa2 (forkhead box A2): (Larval:Protruding-mouth, RNA in situ) PMID:16099813
- mhc1uba (major histocompatibility complex class I UBA): (Adult, RT-PCR) PMID:31417608
- dhrs4 (dehydrogenase/reductase 4): (Adult, RT-PCR) PMID:31417608
- chrm2a (cholinergic receptor, muscarinic 2a): (Adult, RT-PCR) PMID:31417608
